# ATF5 (activating transcription factor 5)

Organism: Homo sapiens
Source: ChEA3 tissue library, retina
Content: genes co-expressed with the factor in samples of this tissue

Co-expressed genes (300):
TFE3, PRR13, VAC14, HM13, CTSA, IQSEC2, AIFM2, WASF2, GSS, CAPNS1, PIP4K2C, AATF, LSM10, MOB3A, CCDC86, ABHD11, AP3D1, RELA, RAB1B, ARMC7, SH3KBP1, ELOVL1, RPL28, ELK1, PRKD2,
POLR2E, TRIM25, SLC9A1, SQSTM1, VAT1, SRPRA, ADAMTSL5, SCAMP4, MED15, S100A13, CRAT, COTL1, FECH, FKBP1A, PLEKHM1, ARF3, SZRD1, ATIC, IFI35, ACO1, VANGL1, CHMP1A, PEPD, TMCO4, PTPN23,
PES1, AKT1S1, TM9SF4, ORMDL2, PLP2, CC2D1B, CIB1, ATXN2L, OSGIN1, PNPLA6, R3HDM4, NPRL3, CAPN1, CNN2, ADRM1, ZNF860, SHKBP1, PCBD1, TRIP10, DTX2, TAF6, TICAM1, WIPF2, PATL1, TBC1D25,
IL23A, PTPN14, GRWD1, MANBAL, ESYT1, EIF3I, KIAA0930, SPR, PRPF31, SNAPC2, CORO1B, DNM2, BRI3, ST6GALNAC4, PIP5KL1, DAP, ADORA2B, SYMPK, RAB5C, TNIP1, SNX9, IRF3, STT3A, NPLOC4, RAB29,
ELL, CHERP, BCAR3, EMD, COASY, KIF1C, MAP2K2, DDA1, NAA10, CPNE8, EPS15L1, C19orf47, ARHGDIA, POFUT1, ASAP1, SMOX, SSU72, RHBDF2, SPATA12, PCYT1A, NOB1, UBE2V1, CTNS, MAPKAPK3, PFN1,
CYP2T1P, CTDSPL, GPX4, SH3BGRL3, TP53TG5, CDK16, HECTD3, PSME3, RELB, SLC50A1, BAK1, DBNDD2, LTBP4, ASL, PARP12, GNA12, SACK1G, HYOU1, GMPPA, ZC3H3, SMAD3, CSNK1D, ZC3H18, SLC38A7, CD63,
LMF2, PLEKHM2, UAP1L1, RER1, ZNF600, IPO4, SURF4, NPC1, NFKB2, SLC38A12, PRKAG1, SLC66A1, RAB34, DIAPH2, RGS19, RNASEK, GFUS, RETSAT, PSMB8, SHROOM1, XBP1, SETD1A, SLC1A5, PLBD2, DNAJC11,
SH3GL1, MROH1, CANT1, SUPT6H, SLC16A13, FAM174C, BCAT2, POLR3H, MAP2K7, ARSL, PXN, CLCN7, ZNF579, PSMF1, ERP29, FUCA2, AGPAT2, MAP3K11, MROH6, SF3A2, PIEZO1, POM121C, SRM, CIZ1, MAP3K6,
GCAT, PPARD, ULBP3, TBC1D2, ASCC2, CAMTA2, KCTD14, FDX2, BCL9L, WASHC5, SCAF1, ZNF575, TRAPPC3, TRADD, RANGAP1, HEXB, RNF26, RBCK1, SF3B4, CTDNEP1, SBNO2, SLC35A4, ACSS2, RFX1, PSD4,
MRPL37, BCAP31, CALR, ICAM3, ANKRD11, ZNF628, ZNF526, DNPEP, ERCC1, MGRN1, BCL2L12, SLC8B1, CMTM8, CNOT12, HMGXB3, PPM1M, EIF3G, TCF25, SLC25A43, SND1, APEH, PTBP1, TMUB1, EHD1, SHC1,
TMEM102, RPS16, GALNS, POLDIP2, SLC7A11, TUBG1, PCBP1, DIAPH1, ZDHHC7, APOBEC3F, MOB3C, PPP1CA, HSBP1L1, HSF1, DSG2, RAVER1, BCL2L1, ZNF777, LYPLA2, RAB3IL1, PCGF2, APRT, SLC7A5, LRRC42, TBC1D22A,
FLOT2, ANKRD52, TAPBP, TM9SF1, UTP4, NADK, RFXANK, SLC35H1, ZGPAT, PELP1, ADIPOR2, CPNE2, HOMER3, TMEM185B, SNX3, RILP, PGM1, YARS1, ARHGEF35, MAP2K3, TWF2, PRXL2B, KIAA1671, PPP6R1, KXD1
